Gene list: BIOCARTA_RAS_PATHWAY
Species: Homo sapiens
Database: MSigDB 2026.2.Hs, BioCarta pathways
Description: Ras Signaling Pathway. Ras activates many signaling cascades. Here we illustrate some of the well-characterized cascades in a generic compilation of effector molecules. The effectors mediate Ras stimulation to a diverse set of cellular signals. Many of these signals are interpreted differently depending on the cell type or microenvironment receiving the stimulus. Not all of these effectors are activated in any given cell type. The primary method of activation is to promote the translocation of the molecule to the plasma membrane where additional interactions lead to the activation of the molecule. RalGDS is a Guanine Exchange Factor (GEF) for Ral but also has other independent functions. RalGDS activates RalA/B-related small GTPases. RalBP1 is a GTPase activating protein that leads to the inhibition of the Rac and CDC42 GTPases. Ral can also interact with phospholipase D1 (PLD1) that can also be activated by RhoA. Ras stimulation of the lipid kinase activity of PI3K occurs through an interaction with the p110 catalytic subunit. PI3K phosphorylates the D3 position of phosphatidylinositides. In this example Pip2 is converted to PIP3. PIP3 stimulates the AKT/PKB kinase and several of the Rac-GEFs such as Sos1 AND Vav. AKT activation inhibits apoptosis by inhibiting the actions of Bad, Caspase9 and AFX. AKT further hinders apoptosis by phosphorylating the IkB repressor of NFkB. Stimulus of Rac causes among other things the activation of NFkB. Ras also stimulates the mitogen-activated kinases ERK1/2 via the Raf1 cascade. The Erk kinases translocate to the nucleus where they phosphorylate various transcription factors such as ELK1

Members (22):
- AKT1 (AKT serine/threonine kinase 1)
- BAD (BCL2 associated agonist of cell death)
- CASP9 (caspase 9)
- CDC42 (cell division cycle 42)
- CHUK (component of inhibitor of nuclear factor kappa B kinase complex)
- ELK1 (ETS transcription factor ELK1)
- FOXO4 (forkhead box O4)
- HRAS (HRas proto-oncogene, GTPase)
- MAP2K1 (mitogen-activated protein kinase kinase 1)
- MAPK3 (mitogen-activated protein kinase 3)
- NFKB1 (nuclear factor kappa B subunit 1)
- PIK3CA (phosphatidylinositol-4,5-bisphosphate 3-kinase catalytic subunit alpha)
- PIK3CG (phosphatidylinositol-4,5-bisphosphate 3-kinase catalytic subunit gamma)
- PIK3R1 (phosphoinositide-3-kinase regulatory subunit 1)
- PLD1 (phospholipase D1)
- RAC1 (Rac family small GTPase 1)
- RAF1 (Raf-1 proto-oncogene, serine/threonine kinase)
- RALA (RAS like proto-oncogene A)
- RALBP1 (ralA binding protein 1)
- RALGDS (ral guanine nucleotide dissociation stimulator)
- RELA (RELA proto-oncogene, NF-kB subunit)
- RHOA (ras homolog family member A)
